# acetylgalactosaminyl-O-glycosyl-glycoprotein beta-1,6-N-acetylglucosaminyltransferase activity

Organism: Rattus norvegicus
Source: Gene Ontology annotations
Aspect: molecular function
Evidence codes: IEA electronic annotation; ISO sequence orthology

Catalysis of the reaction: N-acetyl-beta-D-glucosaminyl-1,3-N-acetyl-D-galactosaminyl-R + UDP-N-acetyl-D-glucosamine = N-acetyl-beta-D-glucosaminyl-1,6-(N-acetyl-beta-D-glucosaminyl-1,3)-N-acetyl-D-galactosaminyl-R + UDP.

Genes annotated directly (1):
- Gcnt3 (glucosaminyl (N-acetyl) transferase 3, mucin type): enables, IEA; ISO

Identifier: GO:0047225
Parent terms: is a acetylglucosaminyltransferase activity; is a catalytic activity, acting on a glycoprotein
